# Lymphoedema

Organism: Homo sapiens
Source: PanelApp Australia gene panels (green: diagnostic grade; amber: borderline; red: low evidence)

The panel contains genes associated with nonsyndromic and syndromic lymphoedema.

Genes on the panel (59):
- EPHB4 (EPH receptor B4): green, (monoallelic; EPHB4-associated vascular malformation spectrum MONDO:0700080) PMID:34040196 PMID:34231312
- ARAP3 (ArfGAP with RhoGAP domain, ankyrin repeat and PH domain 3): amber, (monoallelic; Lymphoedema, MONDO:0019297, ARAP3-related) PMID:32908855
- MAP2K1 (mitogen-activated protein kinase kinase 1): green, (monoallelic; Cardiofaciocutaneous syndrome 3 615279) PMID:21396583 PMID:23321623
- FOXC2 (forkhead box C2): green, (monoallelic; Lymphedema-distichiasis syndrome, 153400; Lymphedema-distichiasis syndrome with renal disease and diabetes mellitus, 153400) PMID:11078474
- CHD7 (chromodomain helicase DNA binding protein 7): red, (monoallelic; CHARGE syndrome 214800) PMID:16155193 PMID:15300250
- ARAF (A-Raf proto-oncogene, serine/threonine kinase): amber, (x-linked; Lymphatic malformation, MONDO:0019313, ARAF-related) PMID:31263281
- NF1 (neurofibromin 1): green, (monoallelic; Neurofibromatosis, type 1 162200; Neurofibromatosis-Noonan syndrome 601321) PMID:19845691 PMID:16380919
- NSD1 (nuclear receptor binding SET domain protein 1): green, (monoallelic; Sotos syndrome 1 117550) PMID:26738611 PMID:9781911
- PIEZO1 (piezo type mechanosensitive ion channel component 1 (Er blood group)): green, (both monoallelic and biallelic; Dehydrated hereditary stomatocytosis with or without pseudohyperkalemia and/or perinatal edema 194380; Lymphatic malformation 6 616843) PMID:26333996 PMID:26387913
- ALG8 (ALG8 alpha-1,3-glucosyltransferase): red, (biallelic) PMID:12480927 PMID:15235028
- FLT4 (fms related receptor tyrosine kinase 4): green, (monoallelic)
- ADAMTS3 (ADAM metallopeptidase with thrombospondin type 1 motif 3): green, (biallelic; Hennekam lymphangiectasia-lymphedema syndrome 3 (618154)) PMID:28985353 PMID:30450763
- PTPN11 (protein tyrosine phosphatase non-receptor type 11): green, (monoallelic; Noonan syndrome 1 163950; LEOPARD syndrome 1 151100) PMID:17497712 PMID:12634870
- GJA1 (gap junction protein alpha 1): green, (monoallelic; Oculodentodigital dysplasia 164200) PMID:23550541
- ANGPT2 (angiopoietin 2): green, (both monoallelic and biallelic (but biallelic mutations cause a more severe disease form); Lymphatic malformation-10, MIM#619369; Primary lymphoedema) PMID:32908006 PMID:34876502
- ERG (ETS transcription factor ERG): green, (monoallelic; Lymphatic malformation 14, MIM#	620602) PMID:36928819
- UNC45A (unc-45 myosin chaperone A): green, (biallelic; Osteootohepatoenteric syndrome, MIM# 619377; Cholestasis) PMID:29429573 PMID:35575086
- SOS1 (SOS Ras/Rac guanine nucleotide exchange factor 1): green, (monoallelic; Noonan syndrome 4 610733) PMID:19438935 PMID:17143285
- MDFIC (MyoD family inhibitor domain containing): green, (biallelic; Lymphatic malformation 12 - MIM#620014)
- CBL (Cbl proto-oncogene): green, (monoallelic; Noonan syndrome-like disorder with or without juvenile myelomonocytic leukemia 613563) PMID:19571318 PMID:20619386
- PTPN14 (protein tyrosine phosphatase non-receptor type 14): green, (biallelic; Choanal atresia and lymphedema, 613611) PMID:24167460 PMID:20826270
- LZTR1 (leucine zipper like post translational regulator 1): green, (both monoallelic and biallelic; Schwannomatosis-2, susceptibility to 615670; Noonan syndrome 10 616564) PMID:25795793 PMID:29469822
- SOS2 (SOS Ras/Rho guanine nucleotide exchange factor 2): green, (monoallelic; Noonan syndrome 9 616559) PMID:25795793 PMID:26173643
- CCDC88A (coiled-coil and HOOK domain protein 88A): red, (biallelic; ?PEHO syndrome-like, 617507) PMID:26917597
- NRAS (NRAS proto-oncogene, GTPase): green, (monoallelic; Noonan syndrome 6 613224) PMID:19775298 PMID:19966803
- ZNHIT3 (zinc finger HIT-type containing 3): red, (biallelic; PEHO syndrome, 260565) PMID:28335020
- RASA1 (RAS p21 protein activator 1): green, (monoallelic; Capillary malformation-arteriovenous malformation 1 608354) PMID:26969842 PMID:22342634
- GATA2 (GATA binding protein 2): green, (monoallelic; {Myelodysplastic syndrome, susceptibility to}	614286; Emberger Syndrome 614038) PMID:21892158
- GJC2 (gap junction protein gamma 2): green, (monoallelic; Lymphedema, hereditary, IC, 613480)
- CCBE1 (collagen and calcium binding EGF domains 1): green, (biallelic; Hennekam Lymphangiectasia-Lymphedema Syndrome; Hennekam lymphangiectasia-lymphedema syndrome, 235510)
- HGF (hepatocyte growth factor): green, (unknown) PMID:18564920
- HRAS (HRas proto-oncogene, GTPase): green, (monoallelic; Costello syndrome 218040) PMID:21396583 PMID:16969868
- SHANK3 (SH3 and multiple ankyrin repeat domains 3): green, (monoallelic; Phelan-McDermid syndrome, MIM# 606232; MONDO:0011652) PMID:31319798
- MPI (mannose phosphate isomerase): red, (biallelic)
- MAP2K2 (mitogen-activated protein kinase kinase 2): green, (monoallelic; Cardiofaciocutaneous syndrome 4 615280) PMID:21396583 PMID:23379592
- MET (MET proto-oncogene, receptor tyrosine kinase): red, (both monoallelic and biallelic) PMID:18564920
- IKBKG (inhibitor of nuclear factor kappa B kinase regulatory subunit gamma): green, (x-linked; Ectodermal, dysplasia, anhidrotic, lymphedema and immunodeficiency	300301) PMID:11242109
- CELSR1 (cadherin EGF LAG seven-pass G-type receptor 1): green, (monoallelic; Lymphatic malformation 9, MIM# 619319) PMID:31215153 PMID:31403174
- RIT1 (Ras like without CAAX 1): green, (monoallelic; Noonan syndrome 8 615355) PMID:23791108 PMID:24939608
- SPRED1 (sprouty related EVH1 domain containing 1): green, (monoallelic; Legius syndrome 611431) PMID:19366998 PMID:17704776
- TSC2 (TSC complex subunit 2): green, (monoallelic; Lymphangioleiomyomatosis, somatic 606690; ?Focal cortical dysplasia, type II, somatic 607341)
- TTR (transthyretin): red, (monoallelic; Amyloidosis, hereditary, transthyretin-related 105210; Carpal tunnel syndrome, familial	115430) PMID:31118583 PMID:30120737
- TIE1 (tyrosine kinase with immunoglobulin like and EGF like domains 1): green, (monoallelic; Lymphatic malformation 11, MIM#	619401) PMID:32947856 PMID:24764452
- KIF11 (kinesin family member 11): green, (monoallelic; Microcephaly with or without chorioretinopathy, lymphoedema, or mental retardation, MIM# 152950; MONDO:0007918) PMID:22284827 PMID:25115524
- VEGFC (vascular endothelial growth factor C): green, (monoallelic; Lymphedema, hereditary, ID	615907 (Primary Lymphoedema, Milroy-like)) PMID:30071673 PMID:24744435
- SHOC2 (SHOC2 leucine rich repeat scaffold protein): green, (monoallelic; Noonan-like syndrome with loose anagen hair 607721) PMID:23918763 PMID:19684605
- FBXL7 (F-box and leucine rich repeat protein 7): red, (biallelic; Hennekam syndrome; lymphedema) PMID:31633297
- RORC (RAR related orphan receptor C): amber, (monoallelic; Lymphoedema) PMID:32960152
- BRAF (B-Raf proto-oncogene, serine/threonine kinase): green, (monoallelic; Cardiofaciocutaneous syndrome 115150; Noonan syndrome 7 613706) PMID:21396583 PMID:19206169
- RAF1 (Raf-1 proto-oncogene, serine/threonine kinase): green, (monoallelic; Noonan syndrome 5 611553; LEOPARD syndrome 2 611554) PMID:17603483 PMID:17603482
- AQP1 (aquaporin 1 (Colton blood group)): red, (unknown; [Blood group, Colton] 110450; Aquaporin-1 deficiency) PMID:11463012
- PMM2 (phosphomannomutase 2): green, (biallelic; Congenital disorder of glycosylation, type Ia 212065) PMID:9762608 PMID:15645285
- FAT4 (FAT atypical cadherin 4): green, (biallelic; Hennekam lymphangiectasia-lymphedema syndrome 2, 616006; Van Maldergem syndrome 2, 615546) PMID:24913602
- CDC42 (cell division cycle 42): red, (unknown; Takenouchi-Kosaki syndrome 616737) PMID:26708094
- PPP1CB (protein phosphatase 1 catalytic subunit beta): green, (monoallelic; Noonan syndrome-like disorder with loose anagen hair 2 617506) PMID:27264673 PMID:27681385
- ALX3 (ALX homeobox 3): red, (biallelic; Frontonasal dysplasia 1 136760) PMID:15127764
- KRAS (KRas proto-oncogene, GTPase): green, (monoallelic; Cardiofaciocutaneous syndrome 2 615278; Noonan syndrome 3 609942) PMID:21396583
- TSC1 (TSC complex subunit 1): green, (monoallelic; Tuberous sclerosis-1 191100; Lymphangioleiomyomatosis 606690)
- SOX18 (SRY-box transcription factor 18): green, (both monoallelic and biallelic; Hypotrichosis-lymphedema-telangiectasia syndrome, 607823; Hypotrichosis-lymphedema-telangiectasia-renal defect syndrome	137940) PMID:26148450 PMID:12740761

Parent terms: is a Cardiovascular disorders
